thromboxane A2 receptor binding
Xenopus tropicalis, Gene Ontology annotations

Binding to a thromboxane A2 receptor.

Identifier: GO:0031870
Synonyms: prostanoid TP receptor binding
Parent terms: is a prostanoid receptor binding
Aspect: molecular function
Evidence codes: IBA biological aspect of ancestor

Genes annotated directly (1):
- rpgrip1l (RPGRIP1-like): enables, IBA
